# potassium channel regulator activity (GO:0015459)

Organism: Danio rerio
Source: FishEnrichr library GO Molecular Function 2018
Set type: genes annotated to a Gene Ontology molecular function

Genes (10):
- sgk3 (serum/glucocorticoid regulated kinase family member 3)
- sgk1 (serum/glucocorticoid regulated kinase 1)
- si:ch211-247n2
- si:ch211-38m6
- kcng4b (potassium voltage-gated channel modifier subfamily G member 4b)
- kcnmb2a (potassium calcium-activated channel subfamily M alpha 2a)
- arpp19a (cAMP regulated phosphoprotein 19a)
- sgk2a (serum/glucocorticoid regulated kinase 2a)
- si:ch211-195b13
- sgk2b (serum/glucocorticoid regulated kinase 2b)
